Organism: Rattus norvegicus
Source: Alliance of Genome Resources disease annotations
Evidence codes: IEA electronic annotation

Associated genes (2):
- Ern1 (endoplasmic reticulum to nucleus signaling 1): marker via orthology, IEA based on ERN1 (Hsa)
- Mir155 (microRNA 155): implicated via orthology, IEA based on MIR155 (Hsa)

Further genes annotated to more specific terms (11):
Atr, Fgfr3, Kdm6a, Kmt2c, Mtus1, Ntrk3, Slc3a2, Slc7a5, Tp53, Uchl1, Xrn2

Disease: oropharynx cancer
A pharynx cancer that is located in the oropharynx.
Identifier: DOID:8557
Synonyms: cancer of oropharnyx; cancer of the oropharynx; malignant neoplasm of oropharynx; malignant oropharyngeal tumor; malignant tumor of oropharynx; malignant tumour of mesopharynx
Parent terms: is a pharynx cancer; is a Oropharyngeal Neoplasms
Child terms with annotated genes: tonsil cancer (12)
